Organism: Homo sapiens
Source: HGNC gene groups

Members (7):
SOBP, ZMYM1, ZMYM2, ZMYM3, ZMYM4, ZMYM5, ZMYM6

Gene group: Zinc fingers MYM-type (ZMYM)
MYM-type zinc fingers were identified in MYM family proteins. Human protein ZMYM3 is involved in a chromosomal translocation and may be responsible for X-linked retardation in XQ13.1. ZMYM2 is also involved in disease. In myeloproliferative disorders it is fused to FGF receptor 1; in atypical myeloproliferative disorders it is rearranged. Members of the family generally are involved in development.
Identifier: HGNC group 86
Parent terms: subgroup of Zinc fingers
